microRNA set: Phlda3
Species: Mus musculus
Database: miEAA, NPInter mature

microRNAs (6):
mmu-miR-18a-3p, mmu-miR-203-3p, mmu-miR-466j, mmu-miR-19a-3p, mmu-miR-466h-5p, mmu-miR-19b-3p
